Organism: Homo sapiens
Source: Harmonizome dataset HMDB Metabolites of Enzymes
Set type: metabolite
Association: protein-metabolite associations by manual literature curation
Measurement: association by literature curation

Genes (107):
AASDH ACAA1 ACAA2 ACAD10 ACAD11 ACAD8 ACAD9 ACADL ACADM ACADS ACADSB ACADVL ACBD3 ACBD4 ACBD5 ACBD6 ACBD7 ACOT1 ACOT11 ACOT2 ACOT4 ACOT7 ACOT8 ACOT9 ACOX1
ACOX2 ACOX3 ACOXL ACSBG1 ACSBG2 ACSF2 ACSF3 ACSL1 ACSL3 ACSL4 ACSL5 ACSL6 ACSM1 ACSM2A ACSM2B ACSM3 ACSM4 ACSM5 ACSM6 AGPAT1 AGPAT2 AGPAT3 AGPAT4 AGPAT5 ALDH6A1
AMACR AWAT1 AWAT2 BAAT BCKDHA BCKDHB BRD1 DBI DBT DGAT1 DGAT2 DGAT2L6 ECHS1 ECI2 EHHADH FABP2 FABP3 FAR1 FAR2 GCDH GLYAT GLYATL1 GLYATL2 GNPAT GPAM
GPAT2 GPAT3 GPAT4 HADH HADHA HADHB HSD17B10 HSD17B4 IVD LCLAT1 LIPC LPCAT1 LPCAT3 LPCAT4 MECR MOGAT1 MOGAT2 MOGAT3 NUDT7 PECR PPARA PPARD PPARG SCD SLC27A1
SLC27A2 SLC27A3 SLC27A4 SLC27A5 SOAT1 SOAT2 TRMO

Set: Heptanoyl-CoA
A medium-chain fatty acyl-CoA that results from the formal condensation of the thiol group of coenzyme A with the carboxy group of heptanoic acid. (Chemical Entities of Biological Interest Ontology, CHEBI_37283)
Link: http://www.hmdb.ca/metabolites/HMDB12969
